growth plate cartilage chondrocyte growth
Canis lupus familiaris, Gene Ontology annotations

The growth of a growth plate cartilage chondrocyte, where growth contributes to the progression of the chondrocyte over time from one condition to another.

Identifier: GO:0003430
Synonyms: growth plate cartilage chondrocyte hypertrophy
Parent terms: is a chondrocyte hypertrophy; is a developmental growth involved in morphogenesis; part of growth plate cartilage chondrocyte development
Aspect: biological process
Evidence codes: ISS sequence or structural similarity

Genes annotated directly (1):
- SOX9 (SRY-box transcription factor 9): involved in, ISS
